nephrotic syndrome type 8
Rattus norvegicus, Alliance of Genome Resources disease annotations

A familial nephrotic syndrome characterized by neonatal or early childhood onset steroid resistant renal disease that has material basis in homozygous or compound heterozygous mutation in the ARHGDIA gene on chromosome 17q25.

Identifier: DOID:0080389
Synonyms: ARHGDIA-RELATED CONDITION; NPHS8
Parent terms: is a autosomal recessive disease; is a familial nephrotic syndrome
Evidence codes: IEA electronic annotation

Associated genes (1):
- Arhgdia (Rho GDP dissociation inhibitor alpha): implicated via orthology, IEA based on ARHGDIA (Hsa)
